Organism: Mus musculus
Source: Enrichr library MGI Mammalian Phenotype Level 4 2024
Set type: genes associated with a phenotype
Resource: http://www.informatics.jax.org/

Genes (26):
Otx2, Tlx2, Rac1, Foxa2, Brca1, Tcf7l1, Dhx9, Nodal, Tpt1, Cripto, Acvr1, T, Bptf, Mesp1, Hnf4a, Ddx6, Drap1, Mesp2, Gdf3, Lhx1, Borcs6, Wnt5a, Nckap1, Amn, Rps6ka6,
Ldb1

Set: Abnormal Primitive Streak Formation MP:0002230
